Central Nervous System Neoplasms
Homo sapiens, Rat Genome Database disease ontology annotations

Benign and malignant neoplastic processes that arise from or secondarily involve the brain, spinal cord, or meninges.

Identifier: DOID:9007701
Synonyms: central nervous system tumor; central nervous system tumors; neoplasm of central nervous system; neoplasm of the central nervous system; primary central nervous system neoplasms
Parent terms: is a central nervous system disease; is a Nervous System Neoplasms
Child terms with annotated genes: central nervous system benign neoplasm (68); central nervous system cancer (1914); Central Nervous System Cysts (42); Spinal Cord Neoplasms (30); Meningeal Neoplasms (45); Brain Neoplasms (1918)
Further genes annotated only to more specific terms: 1993
Evidence codes: EXP inferred from experiment; IAGP association of genotype and phenotype

Genes annotated directly (6):
- BAP1 (BRCA1 associated deubiquitinase 1): EXP from CTD PMID:25231345
- MSH2 (mutS homolog 2): IAGP from ClinVar PMID:18383312
- PDCD10 (programmed cell death 10): IAGP PMID:19506228
- RUNX1 (RUNX family transcription factor 1): IAGP from ClinVar PMID:23753029
- TP53 (tumor protein p53): EXP from CTD PMID:26192916
- UBE2A (ubiquitin conjugating enzyme E2 A): IAGP from ClinVar PMID:25741868
